Organism: Bos taurus
Source: Gene Ontology annotations
Aspect: biological process
Evidence codes: IBA biological aspect of ancestor; IEA electronic annotation; ISS sequence or structural similarity

Genes annotated directly (1):
- GLUD1 (glutamate dehydrogenase 1): involved in, IBA; IEA; ISS

Genes annotated directly: involved in, IEA (4):
OAT PYCR1 RIMKLA RIMKLB

GO term: L-glutamate catabolic process
The chemical reactions and pathways resulting in the breakdown of L-glutamate.
Identifier: GO:0006538
Synonyms: glutamate breakdown; glutamate catabolism; glutamate degradation; glutamic acid catabolic process; glutamic acid catabolism
Parent terms: is a glutamate metabolic process; is a amino acid catabolic process; is a dicarboxylic acid catabolic process; is a proteinogenic amino acid catabolic process
